Organism: Mus musculus
Source: DIANA-TarBase v9 (part 1 of 2)

Targets supported by HITS-CLIP (4402):
1110002E22Rik, 1110038F14Rik, 1110059E24Rik, 1110059G10Rik, 1700025G04Rik, 1700066M21Rik, 1810055G02Rik, 2310057M21Rik, 2310061I04Rik, 2510009E07Rik, 2610008E11Rik, 2610021A01Rik, 2900026A02Rik, 5031439G07Rik, 6030458C11Rik, 6430548M08Rik, 6430571L13Rik, 9530068E07Rik, 9930111J21Rik1, 9930111J21Rik2, A430033K04Rik, A630001G21Rik, A930033H14Rik, Aaas, Aacs,
Aak1, Aars1, Aars2, Abat, Abca1, Abca5, Abca6, Abcb6, Abcb7, Abcc1, Abcc2, Abcc3, Abcc6, Abcd3, Abce1, Abcf2, Abhd13, Abhd14b, Abhd15, Abhd17a, Abhd17c, Abhd18, Abhd6, Abi1, Abi2,
Abl1, Abl2, Ablim1, Abr, Abtb1, Abtb2, Acaca, Acad11, Acadl, Acads, Acadsb, Acap2, Acat1, Acbd3, Acbd4, Acbd7, Acin1, Acly, Acnat2, Aco1, Aco2, Acot13, Acot7, Acot9, Acox1,
Acox2, Acp5, Acsbg1, Acsl1, Acsl3, Acsl4, Acsm1, Acsm3, Acss1, Actb, Actc1, Actl6a, Actn1, Actn2, Actn3, Actn4, Actr2, Actr3, Actr6, Acvr1b, Acvr2a, Acy3, Adam10, Adam12, Adam19,
Adam1a, Adam8, Adam9, Adamts5, Adamts6, Adamtsl3, Adar, Adck2, Adcy6, Adcy7, Add1, Add3, Adgra2, Adgre1, Adgre5, Adgrg1, Adgrg6, Adgrl1, Adgrl3, Adipor2, Adk, Adnp, Adnp2, Adora2b, Adprm,
Adprs, Adss2, Aebp1, Aebp2, Afap1, Afap1l1, Afdn, Aff1, Aff3, Aff4, Afg3l2, Afmid, Aftph, Agap1, Agfg1, Aggf1, Agl, Ago1, Ago2, Agpat2, Agpat3, Agps, Agtpbp1, Ahctf1, Ahcyl1,
Ahcyl2, Ahnak, Ahnak2, Ahsg, AI597479, Aif1l, Aifm1, Aimp2, Ak1, Akap1, Akap11, Akap13, Akap6, Akap7, Akap9, Akirin1, Akirin2, Akna, Akr1c19, Akt1, Akt1s1, Akt3, Alas1, Alcam, Aldh16a1,
Aldh1a1, Aldh1l1, Aldh4a1, Aldh7a1, Alg10, Alg14, Alg2, Alkbh1, Alkbh4, Alkbh6, Alox5, Als2, Alyref, Amacr, Ambra1, Amfr, Ammecr1, Ammecr1l, Amotl2, Ampd3, Amz2, Anapc1, Anapc15, Anapc2, Anapc7,
Ang, Angel2, Angptl2, Ank, Ankfy1, Ankhd1, Ankib1, Ankle2, Ankmy2, Ankrd10, Ankrd11, Ankrd12, Ankrd13a, Ankrd17, Ankrd23, Ankrd28, Ankrd40, Ankrd44, Ankrd49, Ankrd50, Ankrd52, Anks1, Anln, Anp32e, Antxr1,
Antxr2, Anxa2, Anxa3, Anxa6, Anxa7, Aox3, Ap1b1, Ap1g1, Ap1g2, Ap2a2, Ap3b1, Ap3d1, Ap4b1, Ap4e1, Apaf1, Apbb1ip, Apbb2, Apc, Api5, Aplp2, Apoa1, Apob, Apobec3, Apool, App,
Appbp2, Appl1, Aprt, Aqr, Arap1, Arel1, Arf5, Arfgap1, Arfgap3, Arfgef1, Arhgap10, Arhgap11a, Arhgap12, Arhgap15, Arhgap18, Arhgap19, Arhgap21, Arhgap23, Arhgap28, Arhgap29, Arhgap32, Arhgap35, Arhgap42, Arhgap45, Arhgap5,
Arhgdib, Arhgef11, Arhgef12, Arhgef17, Arhgef18, Arhgef2, Arhgef26, Arhgef6, Arhgef7, Arid1a, Arid1b, Arid2, Arid3b, Arid4a, Arid4b, Arid5a, Arid5b, Arih1, Ark2n, Arl13b, Arl5a, Arl6ip1, Arl6ip5, Arl8b, Armc1,
Arnt, Arpc1a, Arpc2, Arpc3, Arpc5l, Arpp19, Arpp21, Arrb1, Arrdc3, Arsb, Asah1, Asap1, Asb2, Asb3, Asb5, Asb8, Ascc2, Ascc3, Ash1l, Asl, Aspg, Asph, Aspm, Ass1, Asxl2,
Atad1, Atad2, Atad2b, Atad5, Ate1, Atf1, Atf2, Atf6, Atf7, Atf7ip, Atg12, Atg13, Atg2a, Atg2b, Atg4c, Atg9a, Atl2, Atm, Atn1, Atosa, Atosb, Atp10a, Atp11c, Atp13a3, Atp1a2,
Atp2a2, Atp2b1, Atp2b4, Atp5f1a, Atp5f1c, Atp5pb, Atp5po, Atp6ap2, Atp6v0a2, Atp6v0d1, Atp6v1a, Atp6v1c1, Atp6v1e1, Atp6v1h, Atp7a, Atp7b, Atp8b2, Atp9b, Atpsckmt, Atraid, Atrn, Atrnl1, Atrx, Atxn1, Atxn1l,
Atxn2, Atxn2l, Atxn7, Atxn7l3b, AU022252, Aup1, Aurkb, Avl9, Axl, Azi2, Azin1, B230219D22Rik, B2m, B3galt1, B3galt6, B4galnt1, B4galt5, B4galt6, B4galt7, Babam2, Bach1, Bach2, Bag2, Bag4, Bag6,
Baiap2, Bak1, Banf1, Bap1, Baz1a, Baz1b, Baz2a, Baz2b, Bbc3, Bbx, BC005537, BC005561, Bcap29, Bcar1, Bcar3, Bcas2, Bckdha, Bcl10, Bcl11b, Bcl2, Bcl6, Bcl7a, Bcl7b, Bcl9, Bcl9l,
Bclaf1, Bdnf, Bdp1, Bfar, Bgn, Bhlhe40, Bhlhe41, Bhmt2, Bicc1, Bicd2, Bicdl1, Bicral, Bid, Bin1, Bin3, Birc2, Birc3, Birc6, Blcap, Blm, Bloc1s5, Bltp1, Bltp2, Bltp3b, Bmal1,
Bmp1, Bmp4, Bmp8b, Bmper, Bmpr1a, Bmpr2, Bms1, Bnc1, Bnip2, Bnip3, Bnip3l, Bod1l, Bola3, Bpnt2, Bptf, Braf, Brcc3, Brd1, Brd10, Brd2, Brd3, Brd4, Brd7, Brd9, Brf1,
Bri3, Brms1l, Brpf3, Brwd1, Brwd3, Btaf1, Btbd10, Btbd7, Btbd9, Btg2, Btla, Bub1, Bzw2, C1galt1c1, C1qb, C1qtnf1, C1qtnf3, C1qtnf6, C1s1, C2cd2l, C3, C4b, C4bp, C8a, C8b,
C9orf72, Ca3, Cab39, Cabin1, Cacna1s, Cacna2d1, Cacul1, Cacybp, Cad, Cadm1, Calcoco1, Calcrl, Cald1, Calm1, Calm2, Calr, Calu, Camk2a, Camk2d, Camkk2, Caml, Camsap2, Cand1, Cand2, Cap1,
Cap2, Capn15, Capn2, Caprin1, Capza2, Capzb, Carm1, Carmil1, Casc3, Casd1, Cask, Casp2, Casp3, Casp6, Casp8ap2, Castor1, Castor2, Casz1, Cat, Cav1, Cavin1, Cavin2, Cavin4, Cbfb, Cblb,
Cbr4, Cbs, Cbx2, Cbx5, Cbx6, Cbx7, Cc2d1a, Ccar1, Ccdc126, Ccdc127, Ccdc141, Ccdc186, Ccdc25, Ccdc50, Ccdc6, Ccdc71, Ccdc71l, Ccdc88a, Ccdc97, Ccm2, Ccn2, Ccn4, Ccna2, Ccnb2, Ccnc,
Ccnd1, Ccnd2, Ccnd3, Ccndbp1, Ccne2, Ccng1, Ccng2, Ccni, Ccnj, Ccnk, Ccnl2, Ccny, Ccr5, Ccr7, Ccsap, Ccser2, Cct3, Cct5, Cct7, Cct8, Ccz1, Cd101, Cd163, Cd164, Cd1d1,
Cd2, Cd200, Cd247, Cd27, Cd274, Cd300lb, Cd4, Cd74, Cd81, Cd82, Cdc14b, Cdc16, Cdc27, Cdc37, Cdc40, Cdc42, Cdc42bpa, Cdc42bpb, Cdc42ep1, Cdc42se2, Cdc50b, Cdca2, Cdca4, Cdcp1, Cdh11,
Cdh13, Cdh15, Cdh2, Cdh5, Cdip1, Cdk12, Cdk13, Cdk14, Cdk16, Cdk17, Cdk18, Cdk19, Cdk2, Cdk4, Cdk5r1, Cdk5rap2, Cdk6, Cdk7, Cdk9, Cdkn1a, Cdo1, Cdon, Cds2, Cebpb, Cebpg,
Cebpz, Cecr2, Celf1, Celf2, Cemip2, Cenpf, Cenpk, Cenpn, Cep104, Cep120, Cep162, Cep170, Cep170b, Cep192, Cep250, Cep350, Cep43, Cep72, Cep76, Cep85, Cep85l, Cers6, Cert1, Ces1c, Ces1d,
Ces3a, Ces3b, Cfap68, Cfap97, Cfh, Cfhr4, Cfl2, Cflar, Cfp, Cggbp1, Cgnl1, Ch25h, Chac1, Chchd4, Chd1, Chd2, Chd3, Chd4, Chd6, Chd7, Chd9, Chek1, Chek2, Cherp, Chlsn,
Chm, Chmp1b2, Chrna1, Chrnd, Chrng, Chsy1, Chuk, Ciao1, Cib1, Cic, Cimap1b, Cinp, Cipc, Cirbp, Cisd3, Cited2, Ckap5, Ckb, Ckm, Clasp1, Clasp2, Clasrp, Clcf1, Clcn3, Clcn5,
Cldn10, Cldn12, Cldnd1, Clec4e, Clic1, Clint1, Clip1, Clip4, Clk2, Clk3, Clk4, Cln6, Clock, Clpb, Clptm1, Clpx, Cltc, Clu, Cluh, Cmas, Cmip, Cmpk1, Cmpk2, Cmtm7, Cnbp,
Cndp2, Cnep1r1, Cnih4, Cnn2, Cnn3, Cnnm3, Cnnm4, Cnot1, Cnot12, Cnot2, Cnot4, Cnot6, Cnot6l, Cnot7, Cnot9, Cnr1, Cnst, Coa5, Cobll1, Cog1, Cog3, Cog4, Cog5, Cog6, Col11a1,
Col12a1, Col14a1, Col1a1, Col3a1, Col4a2, Col5a1, Col5a2, Col6a1, Col6a2, Col6a3, Col8a1, Colec12, Colgalt1, Colq, Comt, Copa, Copb1, Copb2, Cope, Copg1, Copg2, Cops3, Cops5, Cops6, Cops7a,
Cops8, Coq8a, Coro1a, Coro1c, Coro2b, Coro6, Cox10, Cox11, Cox15, Cox5b-ps, Cox6a1, Cox6b1, Cox6c, Coxfa4, Cp, Cpap, Cpd, Cpeb2, Cpeb3, Cpeb4, Cplx2, Cpn1, Cpn2, Cpne1, Cpne3,
Cpped1, Cps1, Cpsf1, Cpsf2, Cpsf7, Cpt1a, Cpt2, Creb1, Creb3l1, Creb3l2, Crebbp, Crebl2, Crebrf, Crebzf, Creg1, Crem, Crip2, Crk, Crls1, Crnkl1, Crot, Crp, Crtap, Crtc2, Crybg1,
Cs, Csad, Csde1, Cse1l, Csf1r, Csf2rb, Csk, Csnk1a1, Csnk1d, Csnk1e, Csnk1g1, Csnk1g3, Csnk2a2, Cspp1, Csrnp1, Csrp2, Csrp3, Cst7, Cstf3, Ctcf, Ctdspl2, Cth, Ctla4, Ctnna1, Ctnnb1,
Ctnnbl1, Ctnnd1, Ctr9, Ctsa, Ctsb, Ctsc, Ctsd, Ctsf, Ctsl, Ctsz, Cttn, Cttnbp2nl, Cuedc1, Cuedc2, Cul3, Cul4a, Cul4b, Cul5, Cul7, Cux1, Cxcl10, Cxcl12, Cxcr4, Cxxc1, Cyb5b,
Cybc1, Cyfip1, Cyld, Cyp1a2, Cyp2c29, Cyp2c68, Cyp2d10, Cyp2d26, Cyp2f2, Cyp4b1, Cyp4f14, Cyp4f15, Cyria, Cyrib, D16Ertd472e, D17H6S53E, D5Ertd579e, Daam1, Dab2, Dab2ip, Dag1, Dagla, Dapk2, Dapk3, Dars1,
Dbf4, Dbnl, Dbr1, Dbt, Dcaf10, Dcaf13, Dcaf15, Dcaf5, Dcaf6, Dcaf7, Dcaf8, Dcakd, Dclk1, Dclre1c, Dcp1a, Dcp2, Dcps, Dctn1, Dctn4, Dctn5, Dctn6, Dcun1d3, Dcun1d4, Ddb1, Ddc,
Ddhd1, Ddhd2, Ddi2, Ddit4, Ddt, Ddx1, Ddx11, Ddx17, Ddx19a, Ddx21, Ddx24, Ddx39a, Ddx39b, Ddx3x, Ddx42, Ddx46, Ddx5, Ddx56, Ddx6, Ddx60, Decr1, Dek, Dennd10, Dennd1a, Dennd1b,
Dennd2b, Dennd4a, Dennd4b, Dennd4c, Dennd5b, Dennd6a, Deptor, Des, Desi2, Det1, Dexi, Dffa, Dgcr2, Dgka, Dgkd, Dgkh, Dglucy, Dhcr24, Dhrs1, Dhx15, Dhx33, Dhx36, Dhx57, Dhx58, Dhx9,
Diaph1, Diaph2, Dicer1, Dido1, Dip2a, Dip2b, Dip2c, Dipk1a, Dipk2a, Dkc1, Dlat, Dlc1, Dlg1, Dlg4, Dlgap4, Dlgap5, Dll4, Dlst, Dmtf1, Dmwd, Dmxl1, Dna2, Dnaaf9, Dnaja2, Dnaja3,
Dnajb12, Dnajb14, Dnajb5, Dnajb9, Dnajc10, Dnajc11, Dnajc13, Dnajc15, Dnajc16, Dnajc2, Dnajc21, Dnajc24, Dnajc25, Dnajc3, Dnajc5, Dnajc7, Dnajc8, Dnase1l1, Dnase2a, Dnase2b, Dnm1l, Dnm2, Dnmbp, Dnmt1, Dnmt3a,
Dnttip2, Dock10, Dock2, Dock4, Dock5, Dock6, Dock7, Dock8, Dock9, Dok1, Dok7, Donson, Dop1a, Dot1l, Dpf2, Dph6, Dpm1, Dpp4, Dpp8, Dpy19l3, Dpy30, Dpyd, Dpysl2, Dram2, Drap1,
Drosha, Dsc2, Dse, Dsel, Dst, Dstyk, Dtd2, Dtl, Dtna, Dusp1, Dusp11, Dusp14, Dusp16, Dusp18, Dusp5, Dusp7, Dut, Dvl3, Dync1h1, Dync1i2, Dync1li2, Dync2h1, Dynll2, Dynlrb1, Dyrk1a,
Dyrk1b, Dyrk2, Dzip3, E2f2, E2f3, E2f8, Eapp, Ebf3, Ecd, Ece1, Ech1, Ecpas, Ect2, Edc4, Edem1, Edem2, Edem3, Edn1, Edrf1, Eea1, Eed, Eef1akmt1, Eef1b2, Eefsec, Efr3a,
Eftud2, Egfl7, Egfr, Egln1, Egln2, Egr1, Egr3, Ehbp1l1, Ehd1, Eid1, Eif1a, Eif1ad, Eif2ak1, Eif2ak2, Eif2ak3, Eif2ak4, Eif2b4, Eif2s2, Eif2s3y, Eif3a, Eif3c, Eif3d, Eif3f, Eif3g, Eif3h,
Eif3k, Eif3l, Eif4a1, Eif4a3, Eif4b, Eif4e2, Eif4enif1, Eif4g1, Eif4g2, Eif4g3, Eif4h, Eif5a, Eif5a2, Eif5b, Elavl1, Elf2, Elk4, Ell, Ell2, Elmo1, Elmod2, Eloa, Elovl1, Elovl2, Elovl5,
Elovl6, Elp3, Elp4, Emb, Emc1, Emc10, Emc2, Emd, Eml3, Eml4, Emsy, Enc1, Endod1, Endog, Enpep, Enpp5, Enthd1, Entpd5, Entpd7, Eogt, Ep300, Ep400, Epas1, Epb41, Epb41l1,
Epb41l2, Epb41l3, Epb41l4b, Epc1, Epc2, Epg5, Epha4, Ephx1, Epm2aip1, Eppk1, Eprs1, Erap1, Erbb2, Erbb3, Erbin, Ercc2, Ercc4, Ercc6, Erfe, Ergic1, Ergic2, Ermp1, Ern1, Ero1a, Esam,
Esd, Esrp2, Esrra, Esyt1, Esyt2, Etaa1, Etf1, Etfb, Etfdh, Etl4, Etnk1, Etnk2, Ets1, Etv3, Eva1b, Evi5, Ewsr1, Exo1, Exoc2, Exoc3, Exoc4, Exoc6, Exoc6b, Exoc8, Exosc1,
Exosc8, Ext1, Extl3, Eya1, Eya3, Ezh1, Ezh2, Ezr, F11r, F13b, F5, Fads3, Faf1, Fam107b, Fam114a1, Fam117b, Fam133b, Fam167b, Fam168a, Fam168b, Fam169b, Fam185a, Fam193a, Fam222b, Fam241a,
Fam53a, Fam53b, Fam76b, Fam78a, Fam8a1, Fam91a1, Fancf, Fanci, Far1, Farp2, Farsb, Fas, Fasn, Fastkd1, Fat1, Fat4, Fbln2, Fbn1, Fbrsl1, Fbxl20, Fbxl5, Fbxo11, Fbxo21, Fbxo28, Fbxo3,
Fbxo32, Fbxo33, Fbxo34, Fbxo38, Fbxo45, Fbxo48, Fbxw11, Fbxw7, Fchsd2, Fech, Fem1b, Fem1c, Fermt3, Ferry3, Fetub, Fgb, Fgd3, Fgd6, Fgfr1, Fgfrl1, Fgg, Fh1, Fhip1a, Fhip2a, Fhl1,
Fhl3, Fhod1, Fhod3, Fignl1, Filip1l, Fip1l1, Fkbp14, Fkbp1a, Fkbp4, Fkbp5, Fkbp8, Fkrp, Flcn, Flii, Flna, Flnb, Flnc, Flt4, Flywch1, Fmnl1, Fmo5, Fn3krp, Fnbp1, Fnbp1l, Fndc1,
Fndc3a, Fndc3b, Fndc7, Fnip1, Fnip2, Fnta, Fntb, Fos, Fosb, Fosl2, Foxa2, Foxj3, Foxk1, Foxk2, Foxn2, Foxn3, Foxo1, Foxo3, Foxp1, Foxp4, Fpgt, Frat1, Frmd4a, Frmd6, Frmpd1,
Frrs1, Frs2, Fry, Fryl, Fscn1, Fst, Fstl1, Fto, Fubp1, Furin, Fxr1, Fyco1, Fyn, Fzd7, G2e3, G3bp2, G6pc1, G6pc3, Gab1, Gabarap, Gabarapl1, Gabbr1, Gabpb1, Gabpb2, Gale,
Galk1, Galk2, Galm, Galnt6, Galnt7, Gan, Ganab, Gapvd1, Gars1, Gart, Gas2l1, Gas2l3, Gas6, Gas7, Gatad2b, Gatb, Gatd1, Gatm, Gbp2, Gbp3, Gbp5, Gbp7, Gbp8, Gc, Gcc1,
Gcc2, Gchfr, Gclm, Gcnt1, Gcnt2, Gdap2, Gde1, Gdf11, Gdi1, Gdi2, Gem, Gemin5, Get1, Gfm1, Gfod1, Gfpt1, Ggact, Ggnbp2, Ggps1, Ggt6, Ghr, Gid4, Gigyf1, Gigyf2, Gimap4,
Gimap9, Gin1, Ginm1, Git1, Gk5, Glcci1, Gldc, Glg1, Gli3, Glipr2, Glod4, Glrx5, Gls, Gls2, Gltp, Glud1, Glyctk, Glyr1, Gm10521, Gm20547, Gm2a, Gm35315, Gm37240, Gm49368, Gm49394,
Gm6685, Gm8369, Gmfb, Gmppa, Gmppb, Gmpr2, Gmps, Gna12, Gna13, Gnai3, Gnao1, Gnaq, Gnb1, Gnb5, Gne, Gng12, Gnl1, Gnl2, Gnl3l, Gnmt, Gnpat, Gnpda2, Golga3, Golga4, Golgb1,
Golim4, Golph3, Golt1b, Gopc, Gosr1, Got1, Gpalpp1, Gpatch8, Gpbp1, Gpbp1l1, Gpc1, Gpcpd1, Gpd1l, Gpd2, Gphr, Gpld1, Gpm6b, Gpr107, Gpr137b, Gpr146, Gpr171, Gpr174, Gpr183, Gpr39, Gpr62,
Gpr63, Gprc5a, Gprin3, Gps1, Gpsm2, Gpt, Gpx3, Gramd1b, Gramd1c, Gramd4, Grb2, Grem1, Grhpr, Grina, Gripap1, Grk2, Grk6, Grpel1, Grsf1, Gse1, Gsk3b, Gskip, Gsn, Gspt1, Gsr,
Gstm1, Gstm4, Gstm7, Gstt1, Gstz1, Gtf2a1, Gtf2b, Gtf3c2, Gtpbp1, Gtpbp2, Gucd1, Gulo, Gxylt1, Gys1, Gys2, Gzf1, H13, H2-D1, H2-Eb1, H2-K1, H2-Q10, H2-T23, H2ac20, H2ax, H6pd,
Habp2, Habp4, Hacd3, Hacl1, Hadh, Hagh, Hal, Hapstr1, Harbi1, Hars1, Has2, Hat1, Haus3, Haus6, Hbb-bt, Hc, Hcfc1, Hcfc2, Hdac2, Hdac4, Hdac7, Hdgfl2, Hdlbp, Heatr1, Heatr3,
Heatr5a, Heatr5b, Heca, Hectd2, Hectd3, Heg1, Helb, Hells, Herc1, Herc2, Herc3, Herc4, Herpud1, Herpud2, Hexim1, Hgs, Hibch, Hic2, Hif1a, Hif1an, Hilpda, Hip1, Hip1r, Hipk1, Hipk2,
Hipk3, Hivep2, Hivep3, Hk1, Hk2, Hmbox1, Hmg20a, Hmg20b, Hmga2, Hmgcr, Hmgcs1, Hmgcs2, Hmgxb4, Hmmr, Hnf4a, Hnrnpa0, Hnrnpa2b1, Hnrnpa3, Hnrnpab, Hnrnpd, Hnrnpdl, Hnrnpf, Hnrnph1, Hnrnpk, Hnrnpl,
Hnrnpu, Hnrnpul1, Hnrnpul2, Homer1, Homez, Hook1, Hook2, Hoxa7, Hoxc5, Hoxc6, Hps1, Hps5, Hrc, Hrh2, Hs2st1, Hsd11b1, Hsd17b7, Hsd17b8, Hsd3b5, Hsd3b7, Hsf2, Hspa14, Hspa4l, Hspa5, Hspa9,
Hspb8, Hspg2, Hsph1, Htra1, Htra2, Htt, Huwe1, Hvcn1, Hyal2, Hycc1, Hykk, Hyou1, Hypk, Iars1, Iars2, Ice1, Icos, Id2, Ide, Idh1, Idh2, Idh3a, Idh3g, Ier2, Ier3,
Ier5, Iffo2, Ifi211, Ifi47, Ifit1, Ifit2, Ifitm6, Ifnar2, Ifngr1, Ifngr2, Ift172, Igdcc4, Igf1, Igf1r, Igf2r, Igfbp1, Igfbp2, Igfbp3, Igfn1, Ik, Ikbip, Ikbke, Ikzf1, Ikzf2, Ikzf3,
Il17rc, Il1r1, Il21, Il21r, Il27ra, Il2ra, Il4ra, Il6st, Il7r, Ilf3, Ilk, Ilrun, Immt, Imp3, Impact, Impdh1, Impdh2, Inafm2, Incenp, Inf2, Ing5, Inhba, Inhca, Ino80d, Inpp4a,
Inpp4b, Inpp5b, Inpp5d, Inpp5f, Inppl1, Insig1, Insig2, Insr, Ints1, Ints2, Ints3, Ints5, Ints6, Ints7, Ints8, Invs, Ip6k1, Ip6k2, Ipo5, Ipo7, Ipo8, Ipo9, Ippk, Iqgap1, Iqgap2,
Iqsec1, Irag2, Ireb2, Irf2bpl, Irf4, Irs1, Irs2, Iscu, Isg20l2, Ist1, Itch, Itga4, Itga6, Itga7, Itga9, Itgal, Itgam, Itgav, Itgb1, Itgb1bp2, Itgb3, Itgb5, Itih1, Itih2, Itih4,
Itih5, Itk, Itm2a, Itpr1, Itpr2, Itpr3, Itprid2, Itpripl1, Itpripl2, Itsn1, Itsn2, Ivns1abp, Iws1, Jade2, Jak1, Jak2, Jak3, Jarid2, Jcad, Jdp2, Jkamp, Jmjd1c, Jmjd4, Jmjd6, Jmy,
Jph1, Jpt1, Jun, Kank2, Kansl1, Kansl1l, Kars1, Kat6a, Kat6b, Kat7, Katna1, Katnal1, Katnbl1, Kbtbd2, Kbtbd4, Kcmf1, Kcnj2, Kcnq5, Kctd12, Kctd20, Kctd21, Kctd3, Kctd5, Kctd9, Kdm1a,
Kdm1b, Kdm2a, Kdm2b, Kdm3b, Kdm4a, Kdm4b, Kdm5b, Kdm5c, Kdm5d, Kdm6a, Kdm6b, Kdm8, Kdr, Kdsr, Keap1, Khnyn, Kidins220, Kif13a, Kif13b, Kif15, Kif16b, Kif1b, Kif1c, Kif20a, Kif20b,
Kif21b, Kif3a, Kif3b, Kif5c, Kifbp, Kifc3, Kirrel1, Klc1, Klc4, Klf10, Klf13, Klf15, Klf2, Klf3, Klf4, Klf5, Klf6, Klf7, Klf9, Klhdc10, Klhl15, Klhl2, Klhl22, Klhl24, Klhl25,
Klhl26, Klhl30, Klhl33, Klhl42, Klhl6, Klhl8, Klhl9, Klrk1, Kmt2a, Kmt2b, Kmt2c, Kmt2d, Kmt2e, Kmt5a, Kmt5b, Kng1, Knl1, Knstrn, Kntc1, Kpna1, Kpna3, Kpna4, Kpna6, Kpnb1, Kras,
Krcc1, Krit1, Krt18, Krt6b, Ktn1, Kynu, L3mbtl3, Lactb2, Lamb1, Lamc1, Lamp1, Lamp2, Lamtor3, Lamtor4, Lancl1, Lap3, Laptm4a, Laptm5, Large1, Larp1, Larp4, Larp4b, Lasp1, Lat, Lats1,
Lbh, Lbr, Lcat, Lck, Lcn2, Lcor, Lcp1, Ldb3, Ldha, Ldhd, Ldlr, Ldlrad4, Ldlrap1, Lef1, Lemd3, Leo1, Lepr, Leprot, Letmd1, Lfng, Lgals3, Lgals3bp, Lgals7, Lgals8, Lgr4,
Lhfpl2, Lias, Lifr, Lig1, Lima1, Limd2, Limk2, Lims1, Lims2, Lin37, Lin7c, Lipa, Lipe, Lipg, Lix1l, Lman1, Lman2, Lmbr1l, Lmbrd2, Lmf2, Lmnb1, Lmnb2, Lmod2, Lmtk2, Lnpep,
Lnx2, Lonp2, Lonrf1, Lox, Loxl1, Loxl2, Lpcat1, Lpcat3, Lpgat1, Lpin1, Lpin2, Lpl, Lpp, Lpxn, Lrba, Lrch3, Lrch4, Lrig1, Lrig2, Lrig3, Lrp1, Lrp10, Lrp12, Lrp4, Lrp5,
Lrp6, Lrp8, Lrpprc, Lrr1, Lrrc17, Lrrc2, Lrrc41, Lrrc42, Lrrc47, Lrrc58, Lrrc59, Lrrc8a, Lrrc8d, Lrrcc1, Lrrfip1, Lrrfip2, Lrrk1, Lrrn1, Lsm14a, Lsm14b, Lss, Ltap1, Ltb, Ltbp3, Ltn1,
Luc7l, Luc7l2, Luc7l3, Luzp1, Ly75, Ly9, Lyn, Lypla1, Lypla2, Lysmd3, Lyst, Macf1, Macroh2a1, Madd, Maea, Mafb, Maged1, Magi3, Magt1, Maml1, Maml2, Man1a, Man1a2, Man1c1, Man2a1,
Manba, Manf, Map1a, Map2k7, Map3k1, Map3k11, Map3k2, Map3k20, Map3k4, Map3k5, Map3k8, Map4, Map4k3, Map4k4, Map6, Mapk6, Mapk8, Mapk9, Mapkbp1, Marchf2, Marchf6, Marchf7, Marchf8, Marcksl1, Marf1,
Mark2, Mark3, Mars1, Masp1, Masp2, Mast4, Mat1a, Mat2a, Matr3, Mau2, Max, Maz, Mbd1, Mbd2, Mbd5, Mbd6, Mbnl1, Mbnl2, Mbtd1, Mbtps1, Mcee, Mcl1, Mcm2, Mcm3, Mcm3ap,
Mcm4, Mcm5, Mcm6, Mcm8, Mcoln1, Mcu, Mcur1, Mdfic, Mdm2, Mdm4, Mdn1, Me2, Meaf6, Mecp2, Med1, Med12, Med13, Med13l, Med14, Med15, Med19, Med21, Med23, Med26, Medag,
Mef2a, Mef2c, Mef2d, Megf9, Meis2, Memo1, Met, Mettl14, Mettl16, Mettl27, Mettl6, Mex3c, Mfn1, Mfn2, Mfsd1, Mfsd6, Mga, Mgarp, Mgat1, Mgat2, Mgat3, Mgat4b, Mgmt, Mgst3, Mib1,
Mib2, Mical1, Mical2, Mical3, Micall1, Micu1, Mid1, Mid1ip1, Mid2, Mideas, Midn, Mier3, Miga2, Mims1, Mindy2, Mindy3, Mink1, Mios, Mipep, Mis12, Mitf, Mki67, Mknk2, Mkrn2, Mlh3,
Mllt10, Mlx, Mlxip, Mlxipl, Mmadhc, Mmd, Mmp12, Mmp17, Mmp19, Mms19, Mms22l, Mmut, Mnt, Mob1a, Mob1b, Mob3b, Mob4, Mon1a, Mon2, Morc2a, Morf4l2, Mosmo, Mpeg1, Mpp1, Mpp7,
Mppe1, Mprip, Mpst, Mroh1, Mrpl13, Mrpl42, Mrpl44, Mrpl49, Mrps11, Mrps2, Mrps22, Mrps24, Mrps7, Mrrf, Mrtfa, Ms4a14, Ms4a4b, Ms4a6b, Ms4a6c, Ms4a6d, Msantd4, Msantd7, Msh2, Msh3, Msi2,
Msl2, Msl3, Msmo1, Msn, Msrb1, Msrb3, Mst1, mt-Co1, mt-Nd4, mt-Nd5, Mta2, Mta3, Mtarc1, Mtch1, Mtch2, Mtdh, Mterf4, Mtf1, Mtf2, Mtfr1, Mtfr1l, Mthfd1, Mthfd2, Mthfr, Mtif2,
Mtmr1, Mtmr10, Mtmr12, Mtmr3, Mtmr4, Mtmr6, Mtmr9, Mtpn, Mtr, Mtrex, Mtss1, Mtss2, Mug1, Musk, Mxd1, Mxd3, Mxd4, Mxi1, Myadm, Myb, Mybbp1a, Mybl1, Mybph, Myc, Myf5,
Myh1, Myh10, Myh3, Myh8, Myh9, Mylip, Mylk, Mynn, Myo10, Myo18a, Myo1d, Myo1e, Myo1f, Myo5a, Myo9a, Myo9b, Myod1, Myof, Myom2, Myorg, Mysm1, Mzt1, N4bp1, N4bp2l1, Naa15

microRNA: mmu-miR-210-3p
